GAD Gene-Disease Associations
Organism: Homo sapiens
Source: Harmonizome
Gene-disease associations curated from genetic association studies

IL1A, IL1B, IL6, TNF (dementia; inflammation; disease cluster belonging to disease group neurological (Genetic Association Database))
CCR5 (physician diagnosed asthma; disease cluster belonging to disease group immune (Genetic Association Database))
PRODH (catch 22 syndrome; disease cluster belonging to disease group other (Genetic Association Database))
OPRM1, PDYN (opioid dependence; disease cluster belonging to disease group chemdependency (Genetic Association Database))
PABPN1 (muscular dystrophy, oculopharyngeal; OMIM mapping confirmed by DO. [SN]. (Human Disease Ontology, DOID_11719))
CST3 (cognitive impairment; alzheimers disease; disease cluster belonging to disease group psych (Genetic Association Database))
FLG (asthma; dermatitis, atopic; eczema; rhinitis, allergic, seasonal; disease cluster belonging to disease group immune (Genetic Association Database))
CLEC7A (aspergillosis; An opportunistic mycosis that involves a spectrum of diseases of humans and animals caused by members of the genus Aspergillus infecting lungs, brain, kidney,heart, bone, eyes, sinuses, skin and gastrointestinal tract. It is a serious illnesses in people with a weakened immune system. (Human Disease Ontology, DOID_13564))
ABCB1, CYP2C9 (epilepsy; anticoagulant complications; disease cluster belonging to disease group neurological (Genetic Association Database))
ADRA2A, NPSR1, SLC6A2, SLC6A4 (gastrointestinal disorders; disease cluster belonging to disease group unknown (Genetic Association Database))
ADRB2, SCGB3A2 (bronchial asthma; disease cluster belonging to disease group immune (Genetic Association Database))
ABCB1, CYP3A5 (tacrolimus pharmacokinetics; sirolimus pharmacokinetics; disease cluster belonging to disease group pharmacogenomic (Genetic Association Database))
HFE (chondrocalcinosis; degenerative arthropathy ; hemochromatosis; osteoarthritis; disease cluster belonging to disease group unknown (Genetic Association Database))
MAPT (inherited dementia ftdp-17; disease cluster belonging to disease group other (Genetic Association Database))
ALDH2 (flushing; substance withdrawal syndrome; disease cluster belonging to disease group unknown (Genetic Association Database))
TNF (behcet syndrome; periodontal diseases; disease cluster belonging to disease group immune (Genetic Association Database))
GCKR, RPS11 (serum albumin; disease cluster belonging to disease group metabolic (Genetic Association Database))
EPHX1 (vinyl choride toxicity; disease cluster belonging to disease group unknown (Genetic Association Database))
ABO, VWF (hemorrhage; von willebrand diseases; disease cluster belonging to disease group cardiovascular (Genetic Association Database))
IL10 (focal segmental glomsclerosis; glomerulonephritis, iga; glomerulosclerosis, focal segmental; iga glomerulonephritides; disease cluster belonging to disease group unknown (Genetic Association Database))
CYP2C19, CYP2C9 (hypertension; h. pylori infection; disease cluster belonging to disease group cardiovascular (Genetic Association Database))
CCR2, CCR5, CXCL12 (hiv; hiv disease progression; disease cluster belonging to disease group infection (Genetic Association Database))
HFE (fatigue; hemochromatosis; joint diseases; disease cluster belonging to disease group unknown (Genetic Association Database))
ENPP1, TGFB1 (ossification of the posterior longitudinal ligament; disease cluster belonging to disease group metabolic (Genetic Association Database))
SLC12A3 (gitelman syndrome; hypertension; disease cluster belonging to disease group cardiovascular (Genetic Association Database))
HLA-B (epilepsy; stevens-johnson syndrome; urticaria pigmentosa; disease cluster belonging to disease group neurological (Genetic Association Database))
CCL2, CXCL12, HLA-DQA1, HLA-DQB1 (pelvic inflammatory disease)
JAK2 (myeloproliferative disorders; polycythemia vera; disease cluster belonging to disease group unknown (Genetic Association Database))
CPS1 (epilepsy; hyperammonemia; disease cluster belonging to disease group neurological (Genetic Association Database))
HTR1B (antisocial substance dependence.; disease cluster belonging to disease group chemdependency (Genetic Association Database))
